# MP_ABNORMAL_BRAIN_ZINC_LEVEL

Organism: Mus musculus
Source: MSigDB 2026.2.Mm, Mammalian Phenotype Ontology

any anomaly in the amount of zinc present in mammalian brain tissue, where 5-15 percent of total zinc is concentrated in synaptic vesicles in a subset of glutamatergic neurons; histochemically reactive zinc is present in many regions of the central nervous system and is especially abundant in the hippocampus

Members (7):
- Ap3d1 (adaptor-related protein complex 3, delta 1 subunit)
- Ap3b2 (adaptor-related protein complex 3, beta 2 subunit)
- Slc30a3 (solute carrier family 30 (zinc transporter), member 3)
- Cttnbp2 (cortactin binding protein 2)
- Slc39a8 (solute carrier family 39 (metal ion transporter), member 8)
- Ap3b1 (adaptor-related protein complex 3, beta 1 subunit)
- Atp7b (ATPase, copper transporting, beta polypeptide)

Exact source: MP:0009616
